cortical actin cytoskeleton
Homo sapiens, Harmonizome dataset GO Cellular Component Annotations

The portion of the actin cytoskeleton, comprising filamentous actin and associated proteins, that lies just beneath the plasma membrane. (Gene Ontology, GO_0030864)

Link: http://amigo.geneontology.org/amigo/term/GO:0030864
Set type: cellular component
Association: gene-cellular component associations from curated gene annotations
Measurement: association by literature curation

Genes (29):
TRPV4 CAPN2 NF2 DLC1 PLEKHH2 CAP1 MYO1A MYADM GSN SHROOM2 SHROOM4 GYS2 CORO1A ACTN1 MYO1F SLC2A1 CFL1 SCNN1A ACTN2 LASP1 MED28 PDLIM2 LANCL2 PPP1R9B MLPH
EEF1A1 PPP1R9A DSTN LLGL1
